GUAAACA
Rattus norvegicus, miEAA, miRBase Seed family mature

microRNAs (6):
rno-miR-30b-5p rno-miR-30c-5p rno-miR-30d-5p rno-miR-384-5p rno-miR-30e-5p rno-miR-30a-5p
